Organism: Sus scrofa
Source: Gene Ontology annotations
Aspect: biological process
Evidence codes: IEA electronic annotation

Genes annotated directly (1):
- ALKBH1 (alkB homolog 1, histone H2A dioxygenase): involved in, IEA

GO term: regulation of translational initiation by tRNA modification
A process in which translation initiation is regulated by post-translation modifications of a tRNA molecule.
Identifier: GO:1990983
Parent terms: is a tRNA modification; is a regulation of translational initiation
